execution phase of necroptosis
Bos taurus, Gene Ontology annotations

A stage of the necroptotic process that starts after a necroptotic signal has been relayed to the execution machinery. Key steps of the execution phase are swelling of organelles, minor ultrastructural modifications of the nucleus (specifically, dilatation of the nuclear membrane and condensation of chromatin into small, irregular, circumscribed patches) and increased cell volume (oncosis), culminating in the disruption of the plasma membrane and subsequent loss of intracellular contents. The execution phase ends when the cell has died.

Identifier: GO:0097528
Synonyms: execution phase of necroptotic process; necroptotic execution phase
Parent terms: is a cellular process; part of necroptotic process
Aspect: biological process
Evidence codes: IEA electronic annotation

Genes annotated directly (2):
- MLKL (mixed lineage kinase domain like pseudokinase): involved in, IEA
- RIPK3 (receptor interacting serine/threonine kinase 3): involved in, IEA
